# mitochondrial DNA depletion syndrome 13

Organism: Caenorhabditis elegans
Source: Alliance of Genome Resources disease annotations
Evidence codes: IEA electronic annotation

A mitochondrial DNA depletion syndrome that is characterized by early infantile onset of encephalopathy, hypotonia, lactic acidosis, and severe global developmental delay, and has material basis in autosomal recessive inheritance of homozygous mutation in the F-box and leucine-rich repeat protein 4 gene on chromosome 6q16.

Associated genes (1):
- fbxl-2 (F-box domain-containing protein): implicated via orthology, IEA based on FBXL4 (Hsa)

Identifier: DOID:0080131
Synonyms: FBXL4 deficiency; FBXL4-related condition; FBXL4-related encephalomyopathic mitochondrial DNA depletion syndrome; mitochondrial DNA depletion syndrome 13 (encephalomyopathic type); MTDPS13
Parent terms: is a autosomal recessive disease; is a mitochondrial DNA depletion syndrome; is a mitochondrial encephalomyopathy
